microRNA set: 17989215
Species: Mus musculus
Database: miEAA, miRBase Pubmed precursor

microRNAs (44):
- mmu-mir-301b
- mmu-mir-466h
- mmu-mir-741
- mmu-mir-881
- mmu-mir-1187
- mmu-mir-467g
- mmu-mir-669e
- mmu-mir-669j
- mmu-mir-1197
- mmu-mir-1191a
- mmu-mir-1198
- mmu-mir-653
- mmu-mir-1193
- mmu-mir-466d
- mmu-mir-1192
- mmu-mir-669k
- mmu-mir-669f
- mmu-mir-466l
- mmu-mir-744
- mmu-mir-466k
- mmu-mir-1b
- mmu-mir-208b
- mmu-mir-669g
- mmu-mir-466i
- mmu-mir-871
- mmu-mir-1194
- mmu-mir-466f-4
- mmu-mir-669h
- mmu-mir-467f
- mmu-mir-467h
- mmu-mir-880
- mmu-mir-1199
- mmu-mir-742
- mmu-mir-883a
- mmu-mir-1190
- mmu-mir-669i
- mmu-mir-466j
- mmu-mir-1188
- mmu-mir-669d
- mmu-mir-1249
- mmu-mir-758
- mmu-mir-883b
- mmu-mir-1195
- mmu-mir-878
